adult olfactory receptor neuron Or2a
Drosophila melanogaster, FlyBase phenotype annotations (phenotypic class, or the anatomical structure affected)

Adult olfactory receptor neuron (ORN) that expresses Or2a (Benton et al., 2025). Its dendrite transduces signals from intermediate sensillum ai3 (Benton et al., 2025). Its axon innervates antennal lobe glomerulus DA4, bilaterally (Benton et al., 2025). It develops from an Nab precursor (Benton et al., 2025). There are around 20 of these cells on each side (Grabe et al., 2016; Benton et al., 2025).

Identifier: FBbt:00067001
Synonyms: adult ORN Or2a; odorant receptor neuron Or2a; ORN (Or2a); ORN ai3b; ORN at3A; ORN_DA4m
Parent terms: is a antennal olfactory receptor neuron of intermediate sensillum; is a bilateral antennal lobe receptor neuron

Genes whose perturbation gives this phenotype (1):
- ham (hamlet): ham<1> (somatic clone) PMID:22197833
